Organism: Rattus norvegicus
Source: miEAA, miRWalk GO mature

microRNAs (17):
rno-let-7a-5p rno-let-7b rno-let-7b-5p rno-let-7c-5p rno-let-7d-3p rno-let-7i rno-let-7i-5p rno-miR-124-3p rno-miR-129-5p rno-miR-138-5p rno-miR-185-5p rno-miR-223-3p rno-miR-29b-3p rno-miR-320-3p rno-miR-338-3p rno-miR-382-5p rno-miR-92a-3p

microRNA set: GO0019900 kinase binding
